Gene set: nuclear localization sequence binding (GO:0008139)
Species: Drosophila melanogaster
Database: FlyEnrichr library GO Molecular Function 2018
Set type: genes annotated to a Gene Ontology molecular function

Genes (15):
- Apl (Apollo)
- Arts (Artemis)
- cdm (cadmus)
- CG10950 (uncharacterized protein)
- CG14712 (uncharacterized protein)
- CG8219 (uncharacterized protein)
- Fs(2)Ket (Female sterile (2) Ketel)
- Kap-alpha1 (karyopherin alpha1)
- Karybeta3 (Karyopherin beta 3)
- Nup153 (Nucleoporin 153kD)
- Nup214 (Nucleoporin 214kD)
- Nup58 (Nucleoporin 58kD)
- Nup98-96 (Nucleoporin 98-96kD)
- Tnpo (Transportin)
- Tnpo-SR (Transportin-Serine/Arginine rich)
